Phenotype: abnormal cell death
Species: Mus musculus
Database: Mouse Genome Informatics, Mammalian Phenotype annotations of single-gene genotypes
Description: any anomaly in the cessation of function at the cellular level
Identifier: MP:0000313
Synonyms: abnormal cell viability; abnormal cellular death
Parent terms: is a abnormal cell physiology
Child terms with annotated genes: cellular necrosis (10); abnormal induced cell death (210); decreased cell death (218); increased cell death (991); abnormal programmed cell death (1330)
Further genes annotated only to more specific terms: 1431

Genes whose perturbation gives this phenotype (48):
- Alx3 (aristaless-like homeobox 3): Alx3<tm1Hubr>/Alx3<tm1Hubr> PMID:20534379
- Apex1 (apurinic/apyrimidinic endonuclease 1): Apex1<tm1Ecf>/Apex1<+> PMID:11454706
- Atp2b2 (ATPase, Ca++ transporting, plasma membrane 2): Atp2b2<jog>/Atp2b2<jog> PMID:16880690
- Bbc3 (BCL2 binding component 3): Bbc3<tm1Gpz>/Bbc3<tm1Gpz> PMID:14585359
- Brca1 (breast cancer 1, early onset): Brca1<tm2.1Cxd>/Brca1<tm2.1Cxd> PMID:11431698
- Brd2 (bromodomain containing 2): Brd2<Gt(RRE050)Byg>/Brd2<Gt(RRE050)Byg> PMID:19301389
- Casp8 (caspase 8): Casp8<tm1Yuan>/Casp8<tm1Yuan> PMID:9729047
- Cbx7 (chromobox 7): Cbx7<tm1Afus>/Cbx7<tm1Afus> PMID:22214847
- Cdc20 (cell division cycle 20): Cdc20<tm1.1Pzg>/Cdc20<tm1.1Pzg> PMID:19528295
- Cdh5 (cadherin 5): Cdh5<tm1Hub>/Cdh5<tm1Hub> PMID:10207135
- Clns1a (chloride channel, nucleotide-sensitive, 1A): Clns1a<tm1Kwn>/Clns1a<tm1Kwn> PMID:10777517
- Dnase1l3 (deoxyribonuclease 1-like 3): Dnase1l3<tm1Dkit>/Dnase1l3<tm1Dkit> PMID:24312463
- Dsg2 (desmoglein 2): Dsg2<tm1Leu>/Dsg2<tm1Leu> PMID:12494996
- E2f1 (E2F transcription factor 1): E2f1<tm1Meg>/E2f1<tm1Meg> PMID:11511364
- E2f2 (E2F transcription factor 2): E2f2<tm1Zubi>/E2f2<tm1Zubi> PMID:11511364
- Foxa2 (forkhead box A2): Foxa2<tm1Dnl>/Foxa2<tm1Dnl> PMID:8069910
- Glrx3 (glutaredoxin 3): Glrx3<Gt(RRF094)Byg>/Glrx3<Gt(RRF094)Byg> PMID:21575136
- Gt(ROSA)26Sor (gene trap ROSA 26, Philippe Soriano): Gt(ROSA)26Sor<tm1(DTA)Lky>/Gt(ROSA)26Sor<tm1(DTA)Lky> PMID:18354198; Gt(ROSA)26Sor<tm3(SS18/EGFP)Mrc>/Gt(ROSA)26Sor<+> PMID:19351831
- Hsf1 (heat shock factor 1): Hsf1<tm1Miv>/Hsf1<tm1Miv> PMID:12112007
- Il1r1 (interleukin 1 receptor, type I): Il1r1<tm1Roml>/Il1r1<tm1Roml> PMID:14693705
- Ip6k2 (inositol hexaphosphate kinase 2): Ip6k2<tm1Dlin>/Ip6k2<tm1Dlin> PMID:19430495
- Lims1 (LIM and senescent cell antigen-like domains 1): Lims1<tm1.2Chen>/Lims1<tm1.2Chen> PMID:15798193
- Lmo2 (LIM domain only 2): Lmo2<tm1Thr>/Lmo2<tm1Thr> PMID:8033210
- Lpp (LIM domain containing preferred translocation partner in lipoma): Lpp<tm1Wjmv>/Lpp<tm1Wjmv> PMID:19111675
- Lrp8 (low density lipoprotein receptor-related protein 8, apolipoprotein e receptor): Lrp8<tm1Her>/Lrp8<tm1Her> PMID:17174920; Lrp8<tm2.1Her>/Lrp8<tm2.1Her> PMID:17174920
- Mapk10 (mitogen-activated protein kinase 10): Mapk10<tm1Flv>/Mapk10<tm1Flv> PMID:17174920
- Mapk8ip1 (mitogen-activated protein kinase 8 interacting protein 1): Mapk8ip1<tm1Wae>/Mapk8ip1<tm1Wae> PMID:11390367
- Nlrc4 (NLR family, CARD domain containing 4): Nlrc4<tm1Vmd>/Nlrc4<tm1Vmd> PMID:15190255
- Notch1 (notch 1): Notch1<tm1Con>/Notch1<tm1Con> PMID:7789282
- Nupr1 (nuclear protein transcription regulator 1): Nupr1<tm1Jlio>/Nupr1<tm1Jlio> PMID:11896600
- P2rx7 (purinergic receptor P2X, ligand-gated ion channel, 7): P2rx7<tm1Gab>/P2rx7<tm1Gab> PMID:14761980; P2rx7<rs48804829-T>/P2rx7<rs48804829-T> PMID:14761980
- Pak2 (p21 (RAC1) activated kinase 2): Pak2<tm1.1Rjak>/Pak2<tm1.1Rjak> PMID:21499899
- Ppm1b (protein phosphatase 1B, magnesium dependent, beta isoform): Ppm1b<Gt(AW0406)Wtsi>/Ppm1b<Gt(AW0406)Wtsi> PMID:25751141
- Ptpn11 (protein tyrosine phosphatase, non-receptor type 11): Ptpn11<tm1Paw>/Ptpn11<tm1Paw> PMID:16516835
- Rasa1 (RAS p21 protein activator 1): Rasa1<tm1Paw>/Rasa1<tm1Paw> PMID:7477259
- Rela (Rela proto-oncogene, NFKB subunit): Rela<tm1Bal>/Rela<tm1Bal> PMID:7603567
- Senp1 (SUMO1/sentrin specific peptidase 1): Senp1<m1Mku>/Senp1<m1Mku> PMID:15923632
- Sirt1 (sirtuin 1): Sirt1<tm1.1Cxd>/Sirt1<tm1.1Cxd> PMID:18835033
- skc30: skc30/skc30 PMID:12955145
- skc31: skc31/skc31 PMID:12955145
- Slc7a11 (solute carrier family 7 (cationic amino acid transporter, y+ system), member 11): Slc7a11<tm1Hsat>/Slc7a11<tm1Hsat> PMID:16144837
- Smc1a (structural maintenance of chromosomes 1A): Smc1a<tm1Mbk>/Y PMID:15175241
- Spata2 (spermatogenesis associated 2): Spata2<tm1(KOMP)Vlcg>/Spata2<tm1(KOMP)Vlcg> PMID:28701375
- Tcf3 (transcription factor 3): Tcf3<tm2Cmu>/Tcf3<tm2Cmu> PMID:16365147
- Tfap2a (transcription factor AP-2, alpha): Tfap2a<tm1Will>/Tfap2a<tm1Will> PMID:8622766
- Trp53 (transformation related protein 53): Trp53<tm5Tyj>/Trp53<tm5Tyj> PMID:15654339; Trp53<tm1Att>/Trp53<tm1Att> PMID:15654339
- Ubc (ubiquitin C): Ubc<tm1Rrk>/Ubc<tm1Rrk> PMID:17491588
- Vsx2 (visual system homeobox 2): Vsx2<or-J>/Vsx2<or-J> PMID:640793
